# ARFGEF2

Organism: Homo sapiens
Source: miEAA, NPInter mature

microRNAs (21):
- hsa-miR-1184
- hsa-miR-1246
- hsa-miR-1284
- hsa-miR-1290
- hsa-miR-139-3p
- hsa-miR-16-1-3p
- hsa-miR-18a-3p
- hsa-miR-18b-3p
- hsa-miR-221-3p
- hsa-miR-3143
- hsa-miR-3144-3p
- hsa-miR-3164
- hsa-miR-338-3p
- hsa-miR-424-3p
- hsa-miR-4270
- hsa-miR-4328
- hsa-miR-520f-3p
- hsa-miR-545-3p
- hsa-miR-576-3p
- hsa-miR-766-3p
- hsa-miR-92a-1-5p
